Esophagus_Sabo08_119genes
Homo sapiens, GeneSigDB

Table 2. Differentially Expressed Genes Confirmed by Real-Time Quantitative PCR; Real-time quantitative PCR was used to verify changes in those genes whose expression according to the microarray analysis showed the greatest differential expression between nondysplastic BE and HGD (16 upregulated and 11 downregulated)

Tissue: Esophagus
Study organism: Human
Platform: affy_U133_X3P
Source paper: PMID 18927283, Table2b1

Genes (113):
- ACHE (acetylcholinesterase (Yt blood group))
- ADAMTS12 (ADAM metallopeptidase with thrombospondin type 1 motif 12)
- ALDH1B1 (aldehyde dehydrogenase 1 family member B1)
- ALDOB (aldolase, fructose-bisphosphate B)
- ANK3 (ankyrin 3)
- ANPEP (alanyl aminopeptidase, membrane)
- BOK (BCL2 family apoptosis regulator BOK)
- C3 (complement C3)
- CA12 (carbonic anhydrase 12)
- CAMK2N1 (calcium/calmodulin dependent protein kinase II inhibitor 1)
- CCDC3 (coiled-coil domain containing 3)
- CDCA7L (cell division cycle associated 7 like)
- CDK5RAP2 (CDK5 regulatory subunit associated protein 2)
- CDT1 (chromatin licensing and DNA replication factor 1)
- CEP250 (centrosomal protein 250)
- CHI3L1 (chitinase 3 like 1)
- COX19 (cytochrome c oxidase assembly factor COX19)
- CPNE1 (copine 1)
- CRH (corticotropin releasing hormone)
- CSMD1 (CUB and Sushi multiple domains 1)
- CXCL3 (C-X-C motif chemokine ligand 3)
- CYP2B6 (cytochrome P450 family 2 subfamily B member 6)
- DNAJC5G (DnaJ heat shock protein family (Hsp40) member C5 gamma)
- DPM3 (dolichyl-phosphate mannosyltransferase subunit 3, regulatory)
- EIF2AK2 (eukaryotic translation initiation factor 2 alpha kinase 2)
- EIF3C (eukaryotic translation initiation factor 3 subunit C)
- ESF1 (ESF1 nucleolar pre-rRNA processing protein)
- EXOSC4 (exosome component 4)
- FABP1 (fatty acid binding protein 1)
- FANCD2 (FA complementation group D2)
- FBXW2 (F-box and WD repeat domain containing 2)
- FIGNL1 (fidgetin like 1)
- FOXC1 (forkhead box C1)
- FUS (FUS DNA/RNA binding protein)
- GINS1 (GINS complex subunit 1)
- GINS2 (GINS complex subunit 2)
- GPX2 (glutathione peroxidase 2)
- GTF2F2 (general transcription factor IIF subunit 2)
- GTF2I (general transcription factor IIi)
- H2AC11 (H2A clustered histone 11)
- H2AC18 (H2A clustered histone 18)
- H2AC8 (H2A clustered histone 8)
- HPGD (15-hydroxyprostaglandin dehydrogenase)
- HSD17B2 (hydroxysteroid 17-beta dehydrogenase 2)
- KBTBD2 (kelch repeat and BTB domain containing 2)
- KIFC3 (kinesin family member C3)
- KLHL24 (kelch like family member 24)
- KLK10 (kallikrein related peptidase 10)
- KMT2C (lysine methyltransferase 2C)
- KRT80 (keratin 80)
- LAPTM5 (lysosomal protein transmembrane 5)
- LCMT2 (leucine carboxyl methyltransferase 2)
- LTBP2 (latent transforming growth factor beta binding protein 2)
- MACF1 (microtubule actin crosslinking factor 1)
- MCM10 (minichromosome maintenance 10 replication initiation factor)
- MEP1A (meprin A subunit alpha)
- MEPE (matrix extracellular phosphoglycoprotein)
- MMP1 (matrix metallopeptidase 1)
- MMP12 (matrix metallopeptidase 12)
- MRPL9 (mitochondrial ribosomal protein L9)
- MRPS26 (mitochondrial ribosomal protein S26)
- MS4A6A (membrane spanning 4-domains A6A)
- NFYC (nuclear transcription factor Y subunit gamma)
- NGB (neuroglobin)
- NOP56 (NOP56 ribonucleoprotein)
- NPRL2 (NPR2 like, GATOR1 complex subunit)
- NUP153 (nucleoporin 153)
- OGN (osteoglycin)
- ORMDL3 (ORMDL sphingolipid biosynthesis regulator 3)
- PACSIN3 (protein kinase C and casein kinase substrate in neurons 3)
- PFKFB1 (6-phosphofructo-2-kinase/fructose-2,6-biphosphatase 1)
- PGGHG (protein-glucosylgalactosylhydroxylysine glucosidase)
- PHLDA2 (pleckstrin homology like domain family A member 2)
- PKP3 (plakophilin 3)
- PLA1A (phospholipase A1 member A)
- PPP2CB (protein phosphatase 2 catalytic subunit beta)
- PRSS21 (serine protease 21)
- PSPH (phosphoserine phosphatase)
- PTPN7 (protein tyrosine phosphatase non-receptor type 7)
- PYGO1 (pygopus family PHD finger 1)
- RAP1GDS1 (Rap1 GTPase-GDP dissociation stimulator 1)
- RBM18 (RNA binding motif protein 18)
- RFT1 (RFT1 glycolipid translocator homolog)
- RHOA (ras homolog family member A)
- RPL19 (ribosomal protein L19)
- RPL39L (ribosomal protein L39 like)
- RPL7 (ribosomal protein L7)
- RPP25 (ribonuclease P/MRP subunit p25)
- RPP40 (ribonuclease P/MRP subunit p40)
- SCRN1 (secernin 1)
- SHISA5 (shisa family member 5)
- SI (sucrase-isomaltase)
- SLC6A15 (solute carrier family 6 member 15)
- SMAD6 (SMAD family member 6)
- SMC4 (structural maintenance of chromosomes 4)
- ST6GALNAC1 (ST6 N-acetylgalactosaminide alpha-2,6-sialyltransferase 1)
- THRSP (thyroid hormone responsive)
- TIAL1 (TIA1 cytotoxic granule associated RNA binding protein like 1)
- TIGD1 (tigger transposable element derived 1)
- TNFSF13 (TNF superfamily member 13)
- TOP2A (DNA topoisomerase II alpha)
- TPM2 (tropomyosin 2)
- TPPP3 (tubulin polymerization promoting protein family member 3)
- TRAF6 (TNF receptor associated factor 6)
- TUBG1 (tubulin gamma 1)
- UAP1L1 (UDP-N-acetylglucosamine pyrophosphorylase 1 like 1)
- UBE2J1 (ubiquitin conjugating enzyme E2 J1)
- UBLCP1 (ubiquitin like domain containing CTD phosphatase 1)
- UGGT1 (UDP-glucose glycoprotein glucosyltransferase 1)
- WFDC10B (WAP four-disulfide core domain 10B)
- ZNF148 (zinc finger protein 148)
- ZNF671 (zinc finger protein 671)
- ZNF7 (zinc finger protein 7)
